Neurofibrillary tangle
Homo sapiens, Enrichr library Jensen COMPARTMENTS

Set type: proteins located in a subcellular compartment
Resource: http://compartments.jensenlab.org/

Genes (130):
ABCA7 ACHE ADAM10 ADI1 AKR1A1 AKT1 AP000265 APBB1 APH1A APOE APP BACE1 BCHE BDKRB1 BIN1 C5AR2 CASP12 CASP3 CASP6 CDH3 CDK5 CFL1 CHRNA4 CLU CMTR2
CNGA2 CREB1 CSNK1A1 CSNK1D CST4 CT83 CTNNB1 CTSD DBNDD2 DNM2 DPP10 DPPA2 DPYSL2 DYRK1A ELP1 ENO1 FBXO2 FKBP4 FLOT1 FURIN FYN GRN GSK3A GSK3B HSA-MIR-98-5P
HSP90AA1 HSPA4 HSPB1 HSPB2-C11orf52 HSPB3 HSPBP1 HTT IDO1 ITGA9 ITM2B KB-1460A1 LILRB2 LRP8 MAP1B MAP2 MAPK10 MAPT MARK4 MTHFD1 MTOR NCSTN NECTIN2 NEDD8 NEFH NEFM
NGF NLRP1 NPC1 NPM3 OPTN PAK3 PAK5 PCBP2 PCSK1N PGA5 PHF1 PHF6 PICALM PKN1 PKP4 PPP1R7 PPP2CA PSEN1 PSEN2 PSENEN PSMB7 PTPA QPCT RAD23A RBMX
RCAN1 RTN3 SELENOS SEPTIN1 SEPTIN11 SEPTIN2 SH3PXD2A SMAD2 SMUG1 SNCA SNRNP70 SRSF4 STUB1 SYP TANC1 TAOK1 TARDBP TBXT TCERG1 TFEB TGM2 TREM2 TRIM32 TTBK2 UBA52
UBB UBE2L3 UCHL1 WARS2 YWHAQ
